# ZNF692

Organism: Homo sapiens
Source: miEAA, NPInter precursor

microRNAs (5):
hsa-mir-148b, hsa-mir-148a, hsa-mir-24-1, hsa-mir-411, hsa-mir-150
